microRNA set: Highly expressed in iPSC amniotic fluid
Species: Rattus norvegicus
Database: miEAA, Cellular miRNAome Highly expressed mature

microRNAs (8):
rno-miR-92b-3p rno-miR-92a-3p rno-miR-99b-5p rno-miR-10b-5p rno-miR-21-5p rno-miR-148a-3p rno-miR-181a-5p rno-miR-191a-5p
